GO term: paranodal junction maintenance
Species: Sus scrofa
Database: Gene Ontology annotations
Description: The maintenance of a paranodal junction, a highly specialized cell-cell junction found in vertebrates, which forms between a neuron and a glial cell, and has structural similarity to Drosophila septate junctions. A paranodal junction flanks the node of Ranvier in myelinated nerve, electrically isolates the myelinated from unmyelinated nerve segments, and physically separates the voltage-gated sodium channels at the node from the cluster of potassium channels underneath the myelin sheath.
Identifier: GO:1990227
Synonyms: axoglial septate junction maintenance; paranodal axoglial junction maintenance; paranodal septate maintenance
Parent terms: is a cell-cell junction maintenance
Aspect: biological process
Evidence codes: IEA electronic annotation

Genes annotated directly (2):
- CNTNAP1 (contactin associated protein 1): involved in, IEA
- WHRN (whirlin): involved in, IEA
